Gene list: regulation of innate immune response
Species: Homo sapiens
Database: Harmonizome dataset GO Biological Process Annotations 2023
Description: Any process that modulates the frequency, rate or extent of the innate immune response, the organism's first line of defense against infection. (Gene Ontology, GO_0045088)
Link: http://amigo.geneontology.org/amigo/term/GO_0045088
Set type: biological process
Association: gene-biological process associations from curated gene annotations
Measurement: association by literature curation

Genes (79):
BIRC2 PTPN22 SAMHD1 MUL1 PTPN11 CASP8 RNF185 DTX4 IFI35 APPL1 TKFC GBP5 BANF1 AKIRIN2 POLR3D PARP9 N4BP1 CD1D FPR2 LRP8 POLR3F CGAS TASL YWHAZ TYRO3
TNFAIP3 CACTIN IFNK BIRC3 TREX1 FGR RIOK3 CDC37 AURKB LYAR PCBP2 PLSCR1 RNF135 ADAM8 IFI16 IRF1 CCL5 APLP2 HLA-E IRAK3 MYO1C FADD PRKDC TRIM56 PPP6C
ACOD1 EREG TRAFD1 PTPN1 TLR8 POLR3C CEP63 DHX9 ERAP1 TRIM21 XIAP CFH POLR3B AKT1 ATG5 SH2D1B NFE2L2 SLC15A4 TREM2 IFNB1 FCGR2B TIRAP NLRC3 POLR3G PARP1
DHX58 ATG12 ZDHHC18 PTPN6
